# Thyroid cancer Hurthle cell

Organism: Homo sapiens
Source: Enrichr library Rare Diseases AutoRIF ARCHS4 Predictions
Set type: genes associated with a disease
Resource: https://amp.pharm.mssm.edu/geneshot/

Genes (200):
ABCC1, ACTN1, ACTN4, ADAM15, ADIPOR2, AKT1, AKT1S1, ANAPC2, ANKRD52, ANXA11, AP3D1, APH1A, ARHGEF11, ARHGEF2, ATAD3A, ATP1A1, ATXN2L, ATXN7L3, BAG6, BLTP2, BSG, CALR, CANT1, CAPN1, CAPNS1,
CARM1, CCAR2, CCDC71, CDC42BPB, CENPB, CERS2, CHMP4B, CHPF2, CLCN7, CLPTM1, CLUH, CMTR1, CNOT3, COPG1, CORO1B, CTNNA1, DCAF15, DHX37, DIAPH1, DLST, DNAJC5, DNM2, EIF3B, EIF4G1, EIF4H,
ELF4, ERF, ESRRA, ETF1, FAM120A, FBRS, FLII, FURIN, GAK, GANAB, GATAD2A, GCN1, GIPC1, GNB2, GRINA, HDGF, HDLBP, HIRA, HMGXB3, HNRNPL, HNRNPUL1, ICMT, ILRUN, INCENP, INF2,
INPPL1, INTS1, IRAK1, ISY1-RAB43, ITPR3, KDM5C, KHSRP, KIAA2013, KLF16, LAMP1, LASP1, LMNA, LMNB2, LONP1, LRP10, LRRC59, MAFG, MAPKAP1, MAPKAPK2, MED15, MGAT1, MGAT4B, MINK1, MLEC, MOGS,
MYBBP1A, MYH9, MYO1C, NACC1, NAGLU, NDST1, NELFB, NFE2L1, NIBAN2, NOMO1, NOP9, NPLOC4, NUCB1, OGFR, P4HB, PACSIN2, PCNX3, PES1, PHRF1, PIEZO1, PKM, PLCB3, PLEKHM2, PLXNB2, PNPLA6,
PPARD, PPIF, PPP6R1, PRKCSH, PRPF19, PRPF8, PRRC2A, PSMD3, PTBP1, PTPA, PTPN23, PXN, RAB1B, RAB35, RAB5C, RAD23B, RANGAP1, RAVER1, RER1, REXO1, RPN1, RPS6KA4, RRBP1, SART1, SBF1,
SBNO2, SCAF1, SDF4, SEC16A, SEC24C, SEC61A1, SENP3, SEPTIN9, SH3BP5L, SLC27A4, SLC38A10, SLC39A7, SLC4A2, SLC7A1, SMARCD2, SMG5, SQSTM1, STRN4, SUPT6H, SURF4, SZRD1, TAOK2, TATDN2, TBC1D9B, TFE3,
TJP2, TLN1, TMBIM1, TMEM127, TMEM214, TMEM250, TMEM63B, TNIP1, TPD52L2, TRAF7, TRAPPC10, TRIM25, TRIM28, U2AF2, UBE2Z, UBE3C, UPF1, USP19, VARS1, WDR1, XAB2, YKT6, ZC3H7B, ZDHHC5, ZNF865
